familial episodic pain syndrome with predominantly upper body involvement
Homo sapiens, GenCC gene-disease validity submissions

Identifier: MONDO:0014021

Genes (1):
- TRPA1 (transient receptor potential cation channel subfamily A member 1): limited (autosomal dominant, Ambry Genetics); limited (unknown, Labcorp Genetics (formerly Invitae)) PMID:16564016 PMID:20547126; supportive (autosomal dominant, Orphanet) PMID:20547126; moderate (autosomal dominant, PanelApp Australia) PMID:16564016 PMID:20547126
